# ZSCAN32 (zinc finger and SCAN domain containing 32)

Organism: Homo sapiens
Source: ChEA3 tissue library, cervix
Content: genes co-expressed with the factor in samples of this tissue

Co-expressed genes (300):
USP30, GPR158, RBFA, ZNF57, TMEM139, RPL23AP7, CFAP20, MIPEP, RPP38, HNRNPA1L2, C16orf46, CTC-471F3.5, ZNF343, MRPS9, DFFBP1, TTLL1, TMEM178A, ZNF77, GCSHP5, TBCE, VEPH1, DYRK2, CPLX3, DEXI, IQCH,
RP1-152L7.5, MARK1, RCN1P2, ZNF337, SLC12A5, DHX57, FBXO16, PRDM4, MRPL35, TUBA8, NPIPP1, RP11-113D6.10, LMAN1L, ELMO2, RP3-461F17.3, HSD11B2, HDAC3, HSD17B6, BCRP2, DONSON, LRRC37A16P, RPL23AP64, ADAM21, DTX4, C14orf93,
CACNB2, BRINP3, RAB3A, CDIPTOSP, ZNF322, PPP2R2B, LEMD1, KDM4D, AP000347.4, NDUFV2P1, KRT8P47, DRICH1, GALNT11, LYPD8, THAP3, ZNF550, SMCO4, RP11-419C5.2, TET1, BP-2189O9.2, PAX9, KCNE2, STAM, RAB11FIP2, ZNF23,
KCNIP2, SPDYE12, ACBD3, GUCY1A2, HERC2P4, RPL13AP25, RP11-145E5.5, NRG2, KCNIP4, ERMAP, BMS1, HSPA12A, EIF4ENIF1, MRPS31P4, RPL13AP7, EMG1, SRD5A3, FAM13A, AGAP10P, SAPCD1, CD101, ST7, MFAP3L, PARG, KLRA1P,
TEKT4, UBXN8, TMEM62, BEND3, RP11-611O2.3, SCN9A, RFPL3S, EEF2KMT, CBR3, KCTD14, SULT1A2, ANKRD18EP, RAB40A, AK1, CA7, SLC16A6P1, SMAD1, HOXD3, COQ9, CBY1, RP11-134G8.6, SLC25A24P1, BEND3P1, CTC-459F4.6, HOXB7,
BPHL, TBC1D14, BDNF, SEPTIN14P19, KCTD1, BBOF1, HSPA14, RP11-160C18.2, CTD-2574D22.6, ZNF512, RIOX1, RFPL1, RNF185, PZP2P, RP4-777O23.3, RCL1, TYW3, ZNF420, ALX3, GCOM1, CTD-2575K13.6, ANKRD18CP, POLDIP2, SLC39A12, OR8T1P,
TSTD3P, UNC119B, MYCL, LIAT1, KIAA0040, DUXAP8, SORD2P, AC240274.1, KIZ, SETMAR, GCSH, ILK, TEX14BP, RP11-755J8.1, U47924.6, NOL12, EPB41L5, TSSK2, RCN1, BP-21264C1.1, NBEAP3, SCAMP1, ZPR1P1, NKAPP1, RP11-453E17.3,
DDX19B, IWS1, AC009120.3, SERGEF, LRRC37A6P, GPN1, OVCA2, SUGT1P1, RPL23AP2, ZP3RP, C6orf47, EDN3, GATB, RP11-574K11.31, HOXA9, ZNF211, LA16C-306E5.2, ANKRD20A17P, CIBAR1, HOXA6, TTC4, FKBP4, PRR4, GLUD1P3, IFT70A,
TUNAR, STN1, CSNK1G1, ZNF845, YPEL3, FAM86B2, HOXB6, DLG2, RP11-504P24.3, AMMECR1L, BRD3OS, KLHL42, RP1-302G2.5, AP4B1, ZNF593, TTC23, HMGB1P21, NUPR2, GNRHR, LRRC7, RIC1, RP11-241F15.7, PDXDC1, AGAP5, SLC25A51,
PCGF3, FAM231D, DUS2, BTG1P1, KRT8P33, SMPDL3B, ACTG1P3, RBAK-RBAKDN, RP11-322E11.6, MARCHF8, TMEM256-PLSCR3, SVIL2P, ZNF32, ZC3HC1, ZNF710, RAB28P5, KCTD21, FAM91A3P, ISL1, HOXB3, ANTXRL, MLEC, ENPP7P7, RP11-343C2.9, ACMSD,
CLEC19A, ATXN7L3B, GOLGA2P11, ADORA1, REP15, CTD-2331H12.5, PLGLB1, AP003419.11, AGAP9, SMIM10L2B, LA16C-60H5.7, AGAP12P, ASNSP3, HCG27, ZNF174, NT5DC1, TEX21P, HSD3BP5, PRPH, ZNF705EP, PTCHD3P1, TULP3, CSPG4P13, TMEM191A, MMRN2,
RAB6C-AS1, PRPF31, RP11-1280N14.3, MYOT, RAB28, CDK3, ANG, C1QTNF3-AMACR, PPIEL, FAR2P2, AC093724.2, HNRNPCP7, FAM182B, PCBP2P1, AGAP4, KCNJ10, PABPC1P4, CD177, AC012501.3, RP11-756A22.7, CH17-478G19.2, RP11-949J7.8, RP11-23J18.1, STX17, RP11-795F19.5
